Microglial cell, Blood vessel
Mus musculus, CellMarker 2.0

Cell Ontology: CL:0000129
Papers: RIP1 kinase mediates angiogenesis by modulating macrophages in experimental neovascularization. Proceedings of the National Academy of Sciences of the United States of America 2019 (PMID 31685620)
Tissue: Blood vessel
Condition: normal

Marker genes (1):
- Iba1 (induction of brown adipocytes 1): experiment (PMID 31685620)
